Gene list: TG(20:3n6/20:4(8Z,11Z,14Z,17Z)/22:5(4Z,7Z,10Z,13Z,16Z))
Species: Homo sapiens
Database: Harmonizome dataset HMDB Metabolites of Enzymes
Link: http://www.hmdb.ca/metabolites/HMDB53957
Set type: metabolite
Association: protein-metabolite associations by manual literature curation
Measurement: association by literature curation

Genes (34):
APOA1, APOA4, APOA5, APOB, APOC3, APOE, CD36, CEL, CES1, CETP, CPT1A, CPT1B, CPT2, DGAT1, DGAT2, LIPA, LIPC, LIPE, LIPF, LIPG, LPL, MGLL, MOGAT1, MOGAT2, MOGAT3,
MTTP, P4HB, PLB1, PNLIP, PNLIPRP1, PNLIPRP2, PNPLA3, PNPLA4, SLC27A1
